Organism: Homo sapiens
Source: CellMarker 2.0
Tissue: Blood
Condition: Acute Monocytic Leukemia

Marker genes (36):
- KLRD1 (killer cell lectin like receptor D1): reported as CD94; experiment (PMID 33986022)
- TNFRSF9 (TNF receptor superfamily member 9): reported as CD137; experiment (PMID 33986022)
- CD14 (CD14 molecule): experiment (PMID 33986022)
- CD27 (CD27 molecule): experiment (PMID 33986022)
- CD69 (CD69 molecule): experiment (PMID 33986022)
- PTPRC (protein tyrosine phosphatase receptor type C): reported as CD45; experiment (PMID 33986022)
- B3GAT1 (beta-1,3-glucuronyltransferase 1): reported as CD57; experiment (PMID 33986022)
- NCR3 (natural cytotoxicity triggering receptor 3): experiment (PMID 33986022)
- LAMP1 (lysosome associated membrane protein 1): experiment (PMID 33986022)
- IL2RA (interleukin 2 receptor subunit alpha): reported as CD25; experiment (PMID 33986022)
- ITGAM (integrin subunit alpha M): reported as CD11B; experiment (PMID 33986022)
- NCAM1 (neural cell adhesion molecule 1): reported as CD56; experiment (PMID 33986022)
- KNG2A: experiment (PMID 33986022)
- SELL (selectin L): reported as CD62L; experiment (PMID 33986022)
- KIR2DL2-2DL3CD127: experiment (PMID 33986022)
- PDCD1 (programmed cell death 1): reported as PD-1; experiment (PMID 33986022)
- CD8A (CD8 subunit alpha): reported as CD8; experiment (PMID 33986022)
- KNG2D: experiment (PMID 33986022)
- HAVCR2 (hepatitis A virus cellular receptor 2): experiment (PMID 33986022)
- KLRC2 (killer cell lectin like receptor C2): reported as NKG2C; experiment (PMID 33986022)
- IFN-G: experiment (PMID 33986022)
- FCGR3A (Fc gamma receptor IIIa): reported as CD16; experiment (PMID 33986022)
- KIR2DL1-2DS1: experiment (PMID 33986022)
- CD19 (CD19 molecule): experiment (PMID 33986022)
- NCR1 (natural cytotoxicity triggering receptor 1): reported as NKP46; experiment (PMID 33986022)
- KIR2DL5: experiment (PMID 33986022)
- CISPLATIN: experiment (PMID 33986022)
- CD3: experiment (PMID 33986022)
- NCR2 (natural cytotoxicity triggering receptor 2): reported as NKP44; experiment (PMID 33986022)
- TNF (tumor necrosis factor): experiment (PMID 33986022)
- PDL1-PDL2: experiment (PMID 33986022)
- KR2DS4: experiment (PMID 33986022)
- KLRF1 (killer cell lectin like receptor F1): experiment (PMID 33986022)
- KIR3DL1 (killer cell immunoglobulin like receptor, three Ig domains and long cytoplasmic tail 1): experiment (PMID 33986022)
- MIPLA: experiment (PMID 33986022)
- LAG3 (lymphocyte activating 3): experiment (PMID 33986022)

Cell type: Natural killer cell, Blood, Acute Monocytic Leukemia
Cell Ontology: CL:0000623
Papers: Combining AFM13, a Bispecific CD30/CD16 Antibody, with Cytokine-Activated Blood and Cord Blood-Derived NK Cells Facilitates CAR-like Responses Against CD30 + Malignancies. Clinical cancer research : an official journal of the American Association for 2021 (PMID 33986022)
